Organism: Danio rerio
Source: FishEnrichr library GO Biological Process 2018
Set type: genes annotated to a Gene Ontology biological process

Genes (30):
- arl3l1 (ADP ribosylation factor like GTPase 3, like 1)
- arl3l2 (ADP ribosylation factor like GTPase 3, like 2)
- cdkl5 (cyclin dependent kinase like 5)
- chrna1 (cholinergic receptor nicotinic alpha 1 subunit)
- cntn2 (contactin 2)
- cxcl12a (C-X-C motif chemokine ligand 12a)
- cxcr4b (C-X-C motif chemokine receptor 4b)
- dcc (DCC netrin 1 receptor)
- epha4a (eph receptor A4a)
- epha4b (eph receptor A4b)
- epha4l (eph receptor A4, like)
- ext2 (exostosin glycosyltransferase 2)
- extl3 (exostosin like glycosyltransferase 3)
- kif15 (kinesin family member 15)
- l1camb (L1 cell adhesion molecule, paralog b)
- musk (muscle, skeletal, receptor tyrosine kinase)
- ncaldb (neurocalcin delta b)
- nsmfb (NMDA receptor synaptonuclear signaling and neuronal migration factor b)
- ntn1a (netrin 1a)
- ntn1b (netrin 1b)
- sema3d (sema domain, immunoglobulin domain (Ig), short basic domain, secreted, (semaphorin) 3D)
- shtn1 (shootin 1)
- slit1a (slit homolog 1a (Drosophila))
- slit2 (slit homolog 2 (Drosophila))
- slit3 (slit homolog 3 (Drosophila))
- smn1 (survival of motor neuron 1, telomeric)
- spast (spastin)
- tncb (tenascin Cb)
- unc119a1 (unc-119 lipid binding chaperone a1)
- wnt4 (wingless-type MMTV integration site family, member 4)

Set: regulation of axon extension (GO:0030516)
